# calcium-mediated signaling (GO:0019722)

Organism: Caenorhabditis elegans
Source: WormEnrichr library GO Biological Process 2018
Set type: genes annotated to a Gene Ontology biological process

Genes (25):
B0563.7, cal-1, cal-2, cal-3, cal-4, cal-5, cal-8, ckk-1, cmd-1, E02A10.3, F43C9.2, gcy-9, inx-16, K03A1.4, nab-1, pat-10, R08D7.5, rcan-1, ser-1, srx-43, tax-4, tax-6, tnc-2, unc-64, unc-89
